regulation of macromolecule metabolic process (part 2 of 2)
Homo sapiens, Harmonizome dataset GO Biological Process Annotations 2015

Any process that modulates the frequency, rate or extent of the chemical reactions and pathways involving macromolecules, any molecule of high relative molecular mass, the structure of which essentially comprises the multiple repetition of units derived, actually or conceptually, from molecules of low relative molecular mass. (Gene Ontology, GO_0060255)

Link: http://amigo.geneontology.org/amigo/term/GO:0060255
Set type: biological process

Genes, continued:
NOTCH4, NOTO, NOVA1, NOVA2, NOX1, NOX4, NPAS1, NPAS2, NPAS3, NPAS4, NPAT, NPFFR2, NPM1, NPM2, NPNT, NPPC, NPTN, NR0B1, NR0B2, NR1D1, NR1D2, NR1H2, NR1H3, NR1H4, NR1I2,
NR1I3, NR2C1, NR2C2, NR2E1, NR2E3, NR2F1, NR2F2, NR2F6, NR3C1, NR3C2, NR4A1, NR4A2, NR4A3, NR5A1, NR5A2, NR6A1, NRARP, NRAS, NRBF2, NRDC, NRF1, NRG1, NRG3, NRIP1, NRIP2,
NRK, NRL, NRP1, NSD1, NSD2, NSD3, NSF, NSMCE2, NSMCE3, NSMF, NSRP1, NSUN4, NTF3, NTRK1, NTRK2, NTRK3, NUB1, NUCLEOLIN, NUDT16, NUFIP1, NUP62, NUPR1, NXN, OAS3, OAZ1,
OAZ2, OAZ3, OBI1, ODC1, OGA, OGFOD1, OGG1, OGT, OLFM1, OLIG1, OLIG2, OLIG3, ONECUT1, ONECUT2, ONECUT3, OPHN1, OPRD1, OPRPN, OPTN, OR7D2, ORC1, ORC2, ORMDL1, ORMDL2, OSBPL7,
OSM, OSR1, OSR2, OTP, OTUB1, OTUD7B, OTULIN, OTX1, OTX2, OVOL1, OVOL2, OVOL3, P2RX1, P2RX7, P2RY1, P3H1, PA2G4, PABPC1, PABPN1, PACSIN3, PADI2, PADI4, PADI6, PAF1, PAIP1,
PAIP2, PAIP2B, PAK1, PAK2, PAK3, PAK6, PAPLN, PAQR3, PARD3, PARK7, PARL, PARM1, PARP1, PARP10, PARP14, PARP15, PARP16, PARP3, PARPBP, PASK, PATL2, PATZ1, PAWR, PAX1, PAX2,
PAX3, PAX4, PAX5, PAX6, PAX7, PAX8, PAX9, PAXBP1, PAXIP1, PBK, PBLD, PBRM1, PBX1, PBX2, PBX3, PBX4, PBXIP1, PC, PCBD1, PCBD2, PCGF1, PCGF2, PCGF3, PCGF5, PCGF6,
PCID2, PCNA, PCOLCE, PCOLCE2, PCSK1N, PCSK9, PDCD10, PDCD2, PDCD4, PDCD5, PDCD6, PDCL, PDCL3, PDE2A, PDE4D, PDE5A, PDE6G, PDE6H, PDE8A, PDGFA, PDGFB, PDGFC, PDGFD, PDGFRA, PDGFRB,
PDIA5, PDIA6, PDLIM1, PDPK1, PDS5A, PDX1, PEBP1, PEG3, PELI1, PELI2, PELI3, PELP1, PER1, PER2, PER3, PERM1, PERP, PEX14, PEX19, PEX2, PEX6, PF4, PFDN1, PFDN5, PFN1,
PFN2, PGAM1, PGBD1, PGGT1B, PGR, PHB1, PHB2, PHF1, PHF10, PHF11, PHF12, PHF14, PHF19, PHF2, PHF20, PHF21A, PHF5A, PHF6, PHF8, PHGDH, PHIP, PHKG2, PHLDA2, PHOX2A, PHOX2B,
PHTF1, PHTF2, PI15, PI16, PI3, PIAS1, PIAS2, PIAS3, PIAS4, PICALM, PICK1, PID1, PIDD1, PIF1, PIK3CA, PIK3CB, PIK3CD, PIK3CG, PIK3R1, PIK3R2, PIK3R5, PIK3R6, PILRB, PIM1, PIM2,
PIN1, PINK1, PINX1, PIP, PIR, PITX1, PITX2, PITX3, PIWIL1, PIWIL2, PIWIL3, PIWIL4, PKD1, PKD2, PKHD1, PKIA, PKIB, PKIG, PKMYT1, PKN1, PKN2, PKNOX1, PKNOX2, PLA2G10, PLA2G1B,
PLA2G6, PLAC8, PLAG1, PLAGL1, PLAGL2, PLAT, PLAUR, PLCB1, PLCE1, PLCG1, PLCG2, PLCL1, PLCL2, PLD6, PLGRKT, PLK1, PLK2, PLK3, PLP1, PLPP3, PLRG1, PLSCR1, PLXNB2, PMAIP1, PMEPA1,
PML, PNN, PNPT1, PNRC1, PNRC2, POFUT1, POFUT2, POGK, POLA1, POLDIP3, POLH, POLQ, POLR1A, POLR1B, POLR1C, POLR1D, POLR1E, POLR1F, POLR1G, POLR1H, POLR2A, POLR2B, POLR2C, POLR2D, POLR2E,
POLR2F, POLR2G, POLR2H, POLR2I, POLR2J, POLR2K, POLR2L, POLR3C, POLR3F, POLR3G, POMC, PON1, POPDC1, POR, POT1, POU1F1, POU2AF1, POU2F1, POU2F2, POU2F3, POU3F1, POU3F2, POU3F3, POU3F4, POU4F1,
POU4F2, POU4F3, POU5F1, POU5F1B, POU5F2, POU6F1, POU6F2, PPARA, PPARD, PPARG, PPARGC1A, PPARGC1B, PPEF2, PPIB, PPID, PPIE, PPIL4, PPM1A, PPM1E, PPM1F, PPP1CA, PPP1CB, PPP1CC, PPP1R12A, PPP1R13L,
PPP1R15A, PPP1R16B, PPP1R1A, PPP1R1B, PPP1R1C, PPP1R3B, PPP1R3D, PPP1R3F, PPP1R3G, PPP1R7, PPP1R8, PPP1R9B, PPP2CA, PPP2CB, PPP2R1A, PPP2R3C, PPP2R5A, PPP2R5B, PPP3CA, PPP3CB, PPP3R1, PPP4C, PPP4R2, PPRC1, PQBP1,
PRAME, PRAMEF1, PRAMEF15, PRAMEF16, PRAMEF17, PRAMEF2, PRAMEF22, PRAMEF6, PRDM1, PRDM10, PRDM12, PRDM13, PRDM14, PRDM15, PRDM16, PRDM2, PRDM4, PRDM5, PRDM6, PRDM7, PRDM8, PRDM9, PRDX3, PRDX5, PREB,
PRELID1, PRG3, PRG4, PRICKLE1, PRKAA1, PRKAA2, PRKAB1, PRKAB2, PRKACA, PRKACB, PRKACG, PRKAG1, PRKAG2, PRKAR1A, PRKAR1B, PRKAR2A, PRKAR2B, PRKCA, PRKCB, PRKCD, PRKCE, PRKCG, PRKCH, PRKCI, PRKCQ,
PRKCZ, PRKD1, PRKD2, PRKDC, PRKG2, PRKN, PRKRIP1, PRLR, PRMT1, PRMT2, PRMT3, PRMT5, PRMT6, PRMT7, PRMT8, PRNP, PROK1, PROK2, PROM2, PROP1, PROS1, PROX1, PROX2, PRPF19, PRPF6,
PRR13, PRR16, PRR5, PRR5L, PRRX1, PRRX2, PSEN1, PSEN2, PSIP1, PSMA1, PSMA2, PSMA3, PSMA4, PSMA5, PSMA6, PSMA7, PSMA8, PSMB1, PSMB10, PSMB11, PSMB2, PSMB3, PSMB4, PSMB5, PSMB6,
PSMB7, PSMB8, PSMB9, PSMC1, PSMC2, PSMC3, PSMC3IP, PSMC4, PSMC5, PSMC6, PSMD1, PSMD10, PSMD11, PSMD12, PSMD13, PSMD14, PSMD2, PSMD3, PSMD4, PSMD5, PSMD6, PSMD7, PSMD8, PSMD9, PSME1,
PSME2, PSME3, PSME4, PSMF1, PSMG2, PSPC1, PSRC1, PSTK, PTBP1, PTBP2, PTBP3, PTCD2, PTCD3, PTCH1, PTEN, PTF1A, PTGES2, PTGIS, PTH, PTHLH, PTK2, PTK2B, PTK6, PTOV1, PTPA,
PTPN1, PTPN11, PTPN14, PTPN2, PTPN3, PTPN6, PTPRC, PTPRJ, PTPRK, PTRH2, PTTG1, PTX3, PUF60, PUM1, PUM2, PUM3, PURA, PURB, PUS1, PXN, PXYLP1, PYCARD, PYDC1, PYGO1, PYGO2,
PYM1, QKI, R3HDML, RAB1A, RAB1B, RAB23, RAB27A, RAB7A, RAB7B, RABGEF1, RAC1, RACK1, RAD17, RAD18, RAD21, RAD23A, RAD23B, RAD50, RAD51, RAD51AP1, RAD52, RAD54L2, RAF1, RAG1, RAG2,
RAI1, RALB, RALGAPA1, RAMP1, RAMP2, RAMP3, RAN, RAP1A, RAP2A, RAP2B, RAP2C, RAPGEF1, RAPGEF2, RAPGEF3, RAPGEF4, RARA, RARB, RARG, RARRES2, RASA1, RASD1, RASD2, RASGRP1, RASL11A, RASSF5,
RAX, RAX2, RB1, RB1CC1, RBBP4, RBBP5, RBBP7, RBBP8, RBCK1, RBFOX1, RBFOX2, RBFOX3, RBL1, RBL2, RBM11, RBM15, RBM15B, RBM20, RBM22, RBM24, RBM25, RBM3, RBM38, RBM39, RBM4,
RBM42, RBM4B, RBM5, RBM8A, RBMS3, RBMX, RBMXL1, RBMY1A1, RBPJ, RBPJL, RBPMS, RBX1, RC3H1, RC3H2, RCAN1, RCBTB1, RCHY1, RCOR1, RCOR2, RCOR3, RDX, RECK, RECQL5, REL, RELA,
RELB, RELN, RENBP, RERE, REST, RET, RETN, REXO4, RFC1, RFFL, RFX1, RFX2, RFX3, RFX4, RFX5, RFX6, RFX7, RFX8, RFXANK, RFXAP, RGCC, RGMA, RGMB, RGP1, RGS14,
RGS2, RGS3, RGS4, RHBDD1, RHBDD3, RHBDF1, RHEBL1, RHOG, RHOH, RHOQ, RHOXF1, RHOXF2, RHOXF2B, RIC1, RICTOR, RIDA, RIGI, RIMS1, RIMS2, RING1, RIOX1, RIOX2, RIPK1, RIPK2, RIPK3,
RIPPLY1, RIPPLY2, RIPPLY3, RITA1, RLF, RLIM, RLN2, RNASEH2B, RNASEL, RNF10, RNF111, RNF128, RNF139, RNF14, RNF141, RNF149, RNF168, RNF169, RNF180, RNF187, RNF2, RNF20, RNF207, RNF25, RNF31,
RNF34, RNF4, RNF40, RNF41, RNF5, RNF6, RNF8, RNPS1, ROBO1, ROM1, ROPN1L, ROR2, RORA, RORC, ROS1, RPA2, RPAP2, RPE65, RPL13A, RPL38, RPL6, RPRD1A, RPRD1B, RPS13, RPS14,
RPS27A, RPS27L, RPS3, RPS4X, RPS5, RPS6KA1, RPS6KA2, RPS6KA3, RPS6KA4, RPS6KA5, RPS6KA6, RPS6KB1, RPS6KB2, RPS9, RPTOR, RREB1, RRM2, RRN3, RRP8, RSF1, RSPO1, RTEL1, RTF1, RTRAF, RUNX1,
RUNX1T1, RUNX2, RUNX3, RUVBL1, RUVBL2, RWDD3, RXRA, RXRB, RXRG, RYBP, RYR2, S100A1, S100A11, S100A12, S100A8, S100A9, S1PR1, S1PR2, SAA1, SACK1G, SAFB, SAFB2, SALL1, SALL2, SALL3,
SALL4, SAMD11, SAMD4A, SAMD4B, SAMD8, SAMD9L, SAMSN1, SAP130, SAP18, SAP25, SAP30, SAP30BP, SAP30L, SARNP, SART3, SASH1, SATB1, SATB2, SBK2, SBNO1, SBNO2, SCAI, SCAND1, SCAND3, SCAP,
SCARA5, SCGB1A1, SCMH1, SCML1, SCML2, SCML4, SCRIB, SCRT1, SCRT2, SCX, SCYL1, SCYL2, SDC4, SEC14L2, SEC16B, SEC22B, SEC24A, SEC31A, SECISBP2, SELE, SELENOS, SELENOT, SEMA4D, SEMA7A, SENP1,
SENP2, SEPSECS, SEPTIN4, SERBP1, SERP1, SERPINA1, SERPINA10, SERPINA11, SERPINA12, SERPINA3, SERPINA4, SERPINA5, SERPINA6, SERPINA7, SERPINA9, SERPINB1, SERPINB10, SERPINB11, SERPINB12, SERPINB13, SERPINB2, SERPINB3, SERPINB4, SERPINB5, SERPINB6,
SERPINB7, SERPINB8, SERPINB9, SERPINC1, SERPIND1, SERPINE1, SERPINE2, SERPINE3, SERPINF1, SERPINF2, SERPING1, SERPINH1, SERPINI1, SERPINI2, SERTAD1, SERTAD2, SERTAD3, SESN2, SET, SETD1A, SETD1B, SETD2, SETD3, SETD6, SETD7,
SETDB1, SETDB2, SETMAR, SETSIP, SETX, SF1, SF3A1, SF3B3, SF3B4, SFMBT1, SFMBT2, SFN, SFPQ, SFRP1, SFRP2, SFRP4, SFRP5, SFSWAP, SFTPD, SGF29, SGK1, SGMS1, SH2B1, SH3BP5, SH3D19,
SH3GL2, SH3RF1, SHC1, SHC2, SHC4, SHH, SHOX, SHOX2, SHQ1, SIAH1, SIAH2, SIGIRR, SIM1, SIM2, SIN3A, SIN3B, SIRT1, SIRT2, SIRT4, SIRT5, SIRT6, SIRT7, SIX1, SIX2, SIX3,
SIX4, SIX5, SIX6, SKAP1, SKI, SKIC8, SKIL, SKOR1, SKOR2, SKP1, SLA2, SLC11A1, SLC26A3, SLC26A9, SLC27A1, SLC2A4RG, SLC30A9, SLC35H1, SLC39A5, SLC40A1, SLC4A5, SLC50A1, SLC51B, SLC6A4, SLC9A1,
SLIRP, SLIT2, SLIT3, SLPI, SLTM, SMAD1, SMAD2, SMAD3, SMAD4, SMAD5, SMAD6, SMAD7, SMAD9, SMARCA1, SMARCA2, SMARCA4, SMARCA5, SMARCAD1, SMARCAL1, SMARCB1, SMARCC1, SMARCC2, SMARCD1, SMARCD2, SMARCD3,
SMARCE1, SMC1A, SMC3, SMC5, SMCHD1, SMG8, SMO, SMPD1, SMURF1, SMURF2, SMYD1, SMYD2, SMYD3, SNAI1, SNAI2, SNAI3, SNAPC1, SNAPC2, SNAPC3, SNAPC4, SNAPC5, SNCA, SND1, SNF8, SNIP1,
SNRNP70, SNTA1, SNW1, SNX1, SNX12, SNX25, SNX3, SNX33, SNX6, SNX9, SOAT1, SOCS1, SOCS2, SOCS3, SOCS4, SOCS5, SOCS6, SOCS7, SOD1, SOD2, SOHLH1, SON, SORBS1, SORBS3, SORL1,
SORT1, SOST, SOX1, SOX10, SOX11, SOX12, SOX13, SOX14, SOX15, SOX17, SOX18, SOX2, SOX21, SOX3, SOX30, SOX4, SOX5, SOX6, SOX7, SOX8, SOX9, SP1, SP100, SP110, SP140,
SP140L, SP2, SP3, SP4, SP5, SP6, SP7, SP8, SP9, SPAG8, SPAG9, SPATA24, SPDEF, SPDYA, SPEN, SPHK1, SPI1, SPIB, SPIC, SPIDR, SPINK1, SPINK13, SPINK14, SPINK2, SPINK4,
SPINK5, SPINK6, SPINK7, SPINK8, SPINK9, SPINT1, SPINT2, SPINT3, SPINT4, SPOCK1, SPOCK3, SPOPL, SPP2, SPRED1, SPRED2, SPRED3, SPRTN, SPRY1, SPRY2, SPRY4, SPTBN4, SPZ1, SQSTM1, SRA1, SRC,
SRCAP, SRCIN1, SREBF1, SREBF2, SRF, SRFBP1, SRP9, SRPK1, SRPK2, SRPRA, SRPRB, SRRM4, SRRT, SRSF1, SRSF10, SRSF12, SRSF2, SRSF4, SRSF6, SRSF7, SRSF9, SRY, SS18, SS18L1, SSBP2,
SSBP3, SSH1, SSPOP, SSR1, SSRP1, SSU72, SSX1, SSX3, SSX5, SSX7, ST13, ST18, STAB2, STAG2, STAR, STAT1, STAT2, STAT3, STAT4, STAT5A, STAT5B, STAT6, STC2, STIL, STING1,
STK11, STK16, STK3, STK36, STK38, STK4, STK40, STN1, STOML2, STRA13, STRADA, STRADB, STRAP, STRN3, STUB1, STX12, STX1B, STX5, STXBP1, STXBP4, STXBP5, SUB1, SUCO, SUDS3, SUFU,
SUMO1, SUMO2, SUMO3, SUPT16H, SUPT20H, SUPT20HL2, SUPT3H, SUPT4H1, SUPT5H, SUPT6H, SUPT7L, SUPV3L1, SUSD4, SUV39H1, SUV39H2, SUZ12, SVBP, SVIP, SWSAP1, SYK, SYMPK, SYNCRIP, SYNJ2BP, SYVN1, TAB1,
TAB2, TAB3, TACO1, TADA1, TADA2A, TADA2B, TADA3, TAF1, TAF10, TAF11, TAF12, TAF13, TAF15, TAF1A, TAF1B, TAF1C, TAF1D, TAF1L, TAF2, TAF3, TAF4, TAF4B, TAF5, TAF5L, TAF6,
TAF6L, TAF7, TAF7L, TAF8, TAF9, TAF9B, TAGLN3, TAL1, TAL2, TAOK1, TAOK2, TAOK3, TARBP1, TARBP2, TARDBP, TASP1, TATDN2, TAX1BP1, TBC1D10A, TBC1D5, TBC1D7, TBK1, TBL1X, TBL1XR1, TBL1Y,
TBP, TBPL1, TBPL2, TBR1, TBX1, TBX10, TBX15, TBX18, TBX19, TBX2, TBX20, TBX21, TBX22, TBX3, TBX4, TBX5, TBX6, TBXT, TC2N, TCEA1, TCEA2, TCEA3, TCEAL1, TCEAL2, TCEAL3,
TCEAL4, TCEAL5, TCEAL7, TCEAL8, TCEANC, TCERG1, TCF12, TCF15, TCF19, TCF20, TCF21, TCF24, TCF25, TCF3, TCF4, TCF7, TCF7L1, TCF7L2, TCFL5, TCP10L, TDG, TDP2, TDRD1, TDRD12, TDRD3,
TDRD5, TDRD7, TDRD9, TDRKH, TEAD1, TEAD2, TEAD3, TEAD4, TEF, TEFM, TEK, TENM1, TENT5A, TERF1, TERF2, TERF2IP, TERT, TESC, TET1, TET2, TET3, TEX14, TEX15, TFAM, TFAP2A,
TFAP2B, TFAP2C, TFAP2D, TFAP2E, TFAP4, TFB1M, TFB2M, TFCP2, TFCP2L1, TFDP1, TFDP2, TFDP3, TFE3, TFEB, TFEC, TFIP11, TFPI, TFPI2, TFPT, TGFA, TGFB1, TGFB1I1, TGFB2, TGFB3, TGFBR1,
TGFBR2, TGFBR3, TGFBRAP1, TGIF1, TGIF2LX, TGIF2LY, TGS1, THAP1, THAP11, THAP7, THBS1, THBS4, THOC1, THOC5, THPO, THRA, THRAP3, THRB, THRSP, THY1, TIA1, TIAL1, TICAM1, TICRR, TIMELESS,
TIMP1, TIMP2, TIMP3, TIMP4, TINF2, TIPARP, TIPIN, TIRAP, TLE1, TLE2, TLE3, TLE4, TLE5, TLE6, TLK2, TLN1, TLR1, TLR2, TLR3, TLR4, TLR6, TLR7, TLR8, TLR9, TLX1,
TLX2, TLX3, TMBIM6, TMED10, TMEM100, TMEM102, TMEM161A, TMEM229A, TMEM59, TMF1, TMPO, TMTC3, TNC, TNF, TNFAIP1, TNFAIP3, TNFAIP8, TNFRSF10A, TNFRSF10B, TNFRSF11A, TNFRSF13C, TNFRSF14, TNFRSF1A, TNFRSF1B, TNFRSF4,
TNFRSF8, TNFSF10, TNFSF11, TNFSF13, TNFSF14, TNFSF15, TNFSF18, TNFSF4, TNFSF8, TNIK, TNIP1, TNIP2, TNK2, TNKS, TNKS2, TNNI2, TNP1, TNRC18, TNRC6A, TNRC6B, TNRC6C, TNXB, TOB1, TOB2, TOLLIP,
TOM1L1, TONSL, TOP1, TOP2A, TOPORS, TOX, TOX2, TOX3, TOX4, TP53, TP53BP1, TP53INP1, TP53INP2, TP63, TP73, TPD52L1, TPP1, TPR, TPX2, TRA2B, TRADD, TRAF1, TRAF2, TRAF3, TRAF4,
TRAF5, TRAF6, TRAF7, TRAK1, TRAK2, TRAP1, TRAPPC2, TRAT1, TRDMT1, TREM2, TRERF1, TRIAP1, TRIB1, TRIB2, TRIB3, TRIM11, TRIM13, TRIM14, TRIM15, TRIM16, TRIM21, TRIM22, TRIM24, TRIM25, TRIM26,
TRIM27, TRIM28, TRIM29, TRIM31, TRIM32, TRIM33, TRIM34, TRIM37, TRIM38, TRIM39, TRIM40, TRIM5, TRIM52, TRIM62, TRIM63, TRIM67, TRIM71, TRIM8, TRIP11, TRIP12, TRIP13, TRIP4, TRIP6, TRMT6, TRNAU1AP,
TRNP1, TRPS1, TRPT1, TRRAP, TSC1, TSC2, TSC22D1, TSC22D2, TSC22D3, TSC22D4, TSFM, TSG101, TSHZ1, TSHZ2, TSHZ3, TSKU, TSPAN1, TSPYL2, TSPYL5, TSSK4, TTC21B, TTC5, TTF1, TTF2, TTK,
TTN, TULP3, TULP4, TUT4, TWF1, TWIST1, TWIST2, TWSG1, TXK, TXLNG, TXN, TXNIP, TYMS, U2AF2, UACA, UBA52, UBASH3B, UBB, UBC, UBE2B, UBE2C, UBE2D1, UBE2D2, UBE2D3, UBE2E1,
UBE2I, UBE2K, UBE2L3, UBE2N, UBE2S, UBE2V2, UBE3A, UBN1, UBN2, UBP1, UBQLN1, UBQLN4, UBR2, UBR5, UBTF, UBTFL1, UBXN1, UBXN2A, UCHL1, UCHL5, UCN, UCN2, UCP1, UFL1, UHMK1,
UHRF1, UIMC1, UMODL1, UNC119, UNCX, UPF1, UPF3A, UPF3B, UPK3B, UQCC1, UQCC2, URI1, USF1, USF2, USP1, USP10, USP11, USP13, USP14, USP15, USP16, USP17L10, USP17L11, USP17L12, USP17L13,
USP17L17, USP17L18, USP17L19, USP17L2, USP17L20, USP17L21, USP17L22, USP17L5, USP18, USP19, USP2, USP20, USP21, USP22, USP24, USP25, USP26, USP28, USP29, USP3, USP30, USP31, USP32, USP33, USP34,
USP35, USP36, USP37, USP38, USP4, USP40, USP42, USP43, USP44, USP45, USP47, USP48, USP49, USP5, USP51, USP6, USP7, USP8, USP9X, USP9Y, UTF1, UTP15, UTP4, UTS2, UTY,
UXT, VAMP3, VANGL2, VAPB, VARS1, VARS2, VAV1, VAV2, VAX1, VAX2, VCP, VDR, VEGFA, VEGFC, VENTX, VEZF1, VGLL1, VGLL2, VGLL3, VGLL4, VHL, VIL1, VIM, VIP, VIPAS39,
VLDLR, VOPP1, VPS25, VPS28, VPS36, VPS72, VSIR, VSX1, VSX2, VTN, WAC, WAPL, WASL, WBP2, WDR48, WDR5, WDR77, WDTC1, WEE2, WFDC1, WFDC10A, WFDC10B, WFDC12, WFDC13, WFDC2,
WFDC3, WFDC5, WFDC8, WFIKKN1, WFIKKN2, WFS1, WHRN, WIPI1, WIZ, WNK1, WNK3, WNT1, WNT10A, WNT10B, WNT11, WNT16, WNT2, WNT3, WNT3A, WNT4, WNT5A, WNT6, WNT7A, WNT7B, WNT8A,
WNT8B, WNT9A, WNT9B, WRAP53, WRNIP1, WT1, WTAP, WTIP, WWC1, WWC2, WWC3, WWOX, WWP1, WWP2, WWTR1, XBP1, XCL1, XDH, XIAP, XPO1, XRCC5, XRCC6, XRN2, YAF2, YAP1,
YBX1, YBX2, YBX3, YEATS2, YEATS4, YIF1A, YLPM1, YTHDF2, YWHAB, YWHAE, YWHAG, YWHAH, YWHAQ, YY1, YY1AP1, YY2, ZBED3, ZBED6, ZBTB1, ZBTB10, ZBTB11, ZBTB12, ZBTB14, ZBTB16, ZBTB17,
ZBTB18, ZBTB2, ZBTB20, ZBTB21, ZBTB22, ZBTB24, ZBTB25, ZBTB26, ZBTB3, ZBTB32, ZBTB33, ZBTB34, ZBTB35, ZBTB37, ZBTB38, ZBTB39, ZBTB4, ZBTB40, ZBTB41, ZBTB42, ZBTB43, ZBTB44, ZBTB45, ZBTB46, ZBTB47,
ZBTB48, ZBTB49, ZBTB5, ZBTB6, ZBTB7A, ZBTB7B, ZBTB8A, ZBTB8B, ZBTB9, ZC3H12A, ZC3H14, ZC3H3, ZC3H8, ZC3HAV1, ZCCHC12, ZEB1, ZEB2, ZER1, ZFAND2A, ZFAT, ZFHX2, ZFHX3, ZFHX4, ZFP1, ZFP14,
ZFP2, ZFP28, ZFP3, ZFP30, ZFP36, ZFP36L1, ZFP36L2, ZFP37, ZFP41, ZFP42, ZFP57, ZFP62, ZFP64, ZFP69, ZFP69B, ZFP82, ZFP90, ZFP91, ZFP92, ZFPL1, ZFPM1, ZFPM2, ZFX, ZFY, ZFYVE16,
ZFYVE28, ZGLP1, ZGPAT, ZHX1, ZHX2, ZHX3, ZIC1, ZIC2, ZIC3, ZIC5, ZIK1, ZIM2, ZIM3, ZKSCAN1, ZKSCAN2, ZKSCAN3, ZKSCAN4, ZKSCAN5, ZKSCAN7, ZKSCAN8, ZMIZ1, ZMIZ2, ZMYM2, ZMYND11, ZMYND15,
ZMYND8, ZNF10, ZNF100, ZNF101, ZNF107, ZNF112, ZNF114, ZNF117, ZNF12, ZNF121, ZNF124, ZNF132, ZNF133, ZNF134, ZNF135, ZNF136, ZNF138, ZNF14, ZNF140, ZNF141, ZNF142, ZNF143, ZNF146, ZNF148, ZNF154,
ZNF155, ZNF157, ZNF16, ZNF160, ZNF165, ZNF169, ZNF17, ZNF174, ZNF175, ZNF18, ZNF180, ZNF181, ZNF182, ZNF184, ZNF189, ZNF19, ZNF195, ZNF197, ZNF2, ZNF20, ZNF200, ZNF202, ZNF205, ZNF207, ZNF208,
ZNF211, ZNF212, ZNF213, ZNF214, ZNF215, ZNF217, ZNF219, ZNF22, ZNF221, ZNF222, ZNF223, ZNF224, ZNF225, ZNF226, ZNF227, ZNF229, ZNF23, ZNF230, ZNF232, ZNF233, ZNF234, ZNF235, ZNF236, ZNF239, ZNF24,
ZNF248, ZNF25, ZNF250, ZNF251, ZNF253, ZNF254, ZNF256, ZNF257, ZNF26, ZNF260, ZNF263, ZNF264, ZNF266, ZNF267, ZNF268, ZNF273, ZNF274, ZNF275, ZNF276, ZNF277, ZNF28, ZNF280A, ZNF280B, ZNF280C, ZNF280D,
ZNF281, ZNF282, ZNF283, ZNF284, ZNF285, ZNF286A, ZNF286B, ZNF287, ZNF292, ZNF296, ZNF3, ZNF30, ZNF300, ZNF302, ZNF304, ZNF311, ZNF316, ZNF317, ZNF318, ZNF319, ZNF32, ZNF320, ZNF322, ZNF324, ZNF324B,
ZNF326, ZNF329, ZNF331, ZNF333, ZNF334, ZNF335, ZNF337, ZNF33A, ZNF33B, ZNF34, ZNF341, ZNF343, ZNF345, ZNF347, ZNF35, ZNF350, ZNF354A, ZNF354B, ZNF354C, ZNF358, ZNF362, ZNF366, ZNF367, ZNF37A, ZNF382,
ZNF383, ZNF384, ZNF385A, ZNF391, ZNF394, ZNF395, ZNF396, ZNF397, ZNF398, ZNF404, ZNF407, ZNF408, ZNF41, ZNF410, ZNF414, ZNF415, ZNF416, ZNF417, ZNF418, ZNF419, ZNF420, ZNF423, ZNF425, ZNF426, ZNF429,
ZNF43, ZNF430, ZNF431, ZNF432, ZNF433, ZNF436, ZNF438, ZNF439, ZNF44, ZNF440, ZNF441, ZNF442, ZNF443, ZNF444, ZNF445, ZNF446, ZNF449, ZNF45, ZNF451, ZNF454, ZNF460, ZNF461, ZNF462, ZNF467, ZNF468,
ZNF469, ZNF470, ZNF471, ZNF473, ZNF479, ZNF48, ZNF480, ZNF483, ZNF484, ZNF485, ZNF486, ZNF488, ZNF490, ZNF491, ZNF492, ZNF493, ZNF496, ZNF497, ZNF500, ZNF501, ZNF502, ZNF503, ZNF506, ZNF507, ZNF510,
ZNF511, ZNF512, ZNF512B, ZNF513, ZNF514, ZNF516, ZNF517, ZNF518A, ZNF518B, ZNF519, ZNF521, ZNF524, ZNF526, ZNF527, ZNF528, ZNF529, ZNF530, ZNF532, ZNF534, ZNF536, ZNF540, ZNF541, ZNF543, ZNF544, ZNF546,
ZNF547, ZNF548, ZNF549, ZNF550, ZNF551, ZNF552, ZNF554, ZNF555, ZNF556, ZNF557, ZNF558, ZNF559, ZNF560, ZNF561, ZNF562, ZNF563, ZNF564, ZNF565, ZNF566, ZNF567, ZNF568, ZNF569, ZNF57, ZNF570, ZNF571,
ZNF572, ZNF573, ZNF574, ZNF575, ZNF576, ZNF577, ZNF578, ZNF579, ZNF580, ZNF581, ZNF582, ZNF583, ZNF584, ZNF585A, ZNF585B, ZNF586, ZNF587, ZNF587B, ZNF589, ZNF592, ZNF593, ZNF594, ZNF596, ZNF597, ZNF599,
ZNF600, ZNF605, ZNF606, ZNF607, ZNF610, ZNF611, ZNF613, ZNF614, ZNF615, ZNF616, ZNF618, ZNF619, ZNF620, ZNF621, ZNF623, ZNF624, ZNF625, ZNF626, ZNF627, ZNF628, ZNF629, ZNF630, ZNF638, ZNF639, ZNF641,
ZNF644, ZNF646, ZNF648, ZNF649, ZNF652, ZNF653, ZNF654, ZNF655, ZNF658, ZNF660, ZNF662, ZNF664, ZNF665, ZNF667, ZNF668, ZNF669, ZNF670, ZNF671, ZNF672, ZNF674, ZNF675, ZNF676, ZNF677, ZNF679, ZNF680,
ZNF681, ZNF682, ZNF683, ZNF684, ZNF687, ZNF688, ZNF689, ZNF69, ZNF692, ZNF695, ZNF696, ZNF697, ZNF699, ZNF7, ZNF70, ZNF700, ZNF701, ZNF703, ZNF705A, ZNF705D, ZNF705G, ZNF707, ZNF708, ZNF709, ZNF71,
ZNF710, ZNF711, ZNF713, ZNF714, ZNF716, ZNF718, ZNF721, ZNF726, ZNF727, ZNF728, ZNF729, ZNF730, ZNF732, ZNF735, ZNF736, ZNF737, ZNF74, ZNF740, ZNF746, ZNF747, ZNF749, ZNF750, ZNF75A, ZNF75D, ZNF76,
ZNF761, ZNF763, ZNF764, ZNF765, ZNF766, ZNF768, ZNF77, ZNF770, ZNF771, ZNF772, ZNF773, ZNF774, ZNF775, ZNF776, ZNF777, ZNF778, ZNF780A, ZNF780B, ZNF781, ZNF782, ZNF784, ZNF785, ZNF786, ZNF787, ZNF789,
ZNF79, ZNF790, ZNF791, ZNF792, ZNF793, ZNF799, ZNF8, ZNF80, ZNF800, ZNF805, ZNF808, ZNF81, ZNF812P, ZNF813, ZNF814, ZNF816, ZNF821, ZNF823, ZNF827, ZNF829, ZNF83, ZNF835, ZNF836, ZNF837, ZNF84,
ZNF841, ZNF844, ZNF845, ZNF846, ZNF85, ZNF850, ZNF860, ZNF862, ZNF865, ZNF875, ZNF878, ZNF879, ZNF880, ZNF883, ZNF891, ZNF90, ZNF91, ZNF92, ZNF93, ZNF98, ZNF99, ZNHIT1, ZNHIT3, ZP3, ZP4,
ZPR1, ZRANB2, ZRANB3, ZSCAN1, ZSCAN10, ZSCAN16, ZSCAN18, ZSCAN2, ZSCAN20, ZSCAN21, ZSCAN22, ZSCAN23, ZSCAN25, ZSCAN26, ZSCAN29, ZSCAN30, ZSCAN31, ZSCAN32, ZSCAN4, ZSCAN5A, ZSCAN5B, ZSCAN9, ZSWIM7, ZXDA, ZXDB,
ZXDC, ZZZ3
